GO term: ubiquitin protein ligase activity
Species: Macaca mulatta
Database: Gene Ontology annotations
Description: Catalysis of the transfer of ubiquitin to a substrate protein via the reaction X-ubiquitin + S = X + S-ubiquitin, where X is either an E2 or E3 enzyme, the X-ubiquitin linkage is a thioester bond, and the S-ubiquitin linkage is an amide bond: an isopeptide bond between the C-terminal glycine of ubiquitin and the epsilon-amino group of lysine residues in the substrate or, in the linear extension of ubiquitin chains, a peptide bond the between the C-terminal glycine and N-terminal methionine of ubiquitin residues.
Identifier: GO:0061630
Synonyms: protein ubiquitination activity; ubiquitin ligase activity
Parent terms: is a ubiquitin-protein transferase activity; is a ubiquitin-like protein ligase activity
Child terms with annotated genes: ubiquitin-ubiquitin ligase activity (13); histone ubiquitin ligase activity (14)
Aspect: molecular function
Evidence codes: IBA biological aspect of ancestor; IEA electronic annotation; ISS sequence or structural similarity

Genes annotated directly (10):
- ASB2 (ankyrin repeat and SOCS box containing 2): contributes to, IEA
- FBXW11 (F-box and WD repeat domain containing 11): contributes to, IEA
- BRCA1 (BRCA1 DNA repair associated): enables, IEA; ISS
- TRIM15 (tripartite motif containing 15): enables, IBA; IEA; ISS
- RNF39 (ring finger protein 39): enables, IBA; IEA; ISS
- IRF2BPL (interferon regulatory factor 2 binding protein like): enables, IEA; ISS
- ASB1 (ankyrin repeat and SOCS box containing 1): contributes to, IEA
- ASB12 (ankyrin repeat and SOCS box containing 12): contributes to, IBA; IEA
- PPP1R11 (protein phosphatase 1 regulatory inhibitor subunit 11): enables, IEA; ISS
- TRAF6 (TNF receptor associated factor 6): enables, IBA; IEA; ISS

Genes annotated directly: enables, IEA; IBA (89):
ANAPC11, ANKIB1, ARIH1, ARIH2, BIRC7, BRAP, CBLB, CBLC, CBLL1, COP1, DTX2, G2E3, HACE1, HECTD1, HECW1, HERC4, HUWE1, ITCH, KCMF1, LOC693602, LOC693908, MARCHF1, MARCHF6, MDM2, MKRN1,
MSL2, MYCBP2, MYLIP, NEDD4, NEDD4L, NEURL3, PDZRN3, PELI1, PELI2, PELI3, RBBP6, RBCK1, RC3H1, RING1, RNF10, RNF111, RNF114, RNF125, RNF13, RNF14, RNF144B, RNF157, RNF166, RNF167, RNF181,
RNF19A, RNF19B, RNF2, RNF20, RNF216, RNF220, RNF31, RNF34, RNF38, RNF4, RNF40, RNF41, RNF7, RNFT2, SIAH1, SMURF2, TMEM129, TRIM11, TRIM17, TRIM21, TRIM24, TRIM26, TRIM27, TRIM41, TRIM45,
TRIM6, TRIM65, UBE3A, UBE3B, UBE3C, UBE3D, UBR1, UBR3, UHRF2, WWP1, WWP2, XIAP, ZNRF1, ZNRF3

Genes annotated directly: enables, IBA; IEA (119):
- RNF180 (ring finger protein 180)
- MKRN2 (makorin ring finger protein 2)
- LTN1 (listerin E3 ubiquitin protein ligase 1)
- TRIM54 (tripartite motif containing 54)
- TRIM62 (tripartite motif containing 62)
- TRIM3 (tripartite motif containing 3)
- RNF25 (ring finger protein 25)
- NHLRC1 (NHL repeat containing E3 ubiquitin protein ligase 1)
- RNF183 (ring finger protein 183)
- TOPORS (TOP1 binding arginine/serine rich protein, E3 ubiquitin ligase)
- NOSIP (nitric oxide synthase interacting protein)
- TRIM33 (tripartite motif containing 33)
- LOC712294
- LOC705507 (ret finger protein-like 2)
- RCHY1 (ring finger and CHY zinc finger domain containing 1)
- TRIM7 (tripartite motif containing 7)
- MEFV (MEFV innate immunity regulator, pyrin)
- LOC718749 (tripartite motif-containing protein 43B)
- LOC106995677 (tripartite motif-containing protein 64C-like)
- DTX1 (deltex E3 ubiquitin ligase 1)
- DCST1 (DC-STAMP domain containing 1)
- LOC693283 (putative tripartite motif-containing protein 49B)
- NEURL1B (neuralized E3 ubiquitin protein ligase 1B)
- RBX1 (ring-box 1)
- RNF43 (ring finger protein 43)
- RNF138 (ring finger protein 138)
- RNF126 (ring finger protein 126)
- RNF217 (ring finger protein 217)
- DTX4 (deltex E3 ubiquitin ligase 4)
- TRIM13 (tripartite motif containing 13)
- SHPRH (SNF2 histone linker PHD RING helicase)
- LONRF2 (LON peptidase N-terminal domain and ring finger 2)
- RNF149 (ring finger protein 149)
- HERC5 (HECT and RLD domain containing E3 ubiquitin protein ligase 5)
- DTX3L (deltex E3 ubiquitin ligase 3L)
- MARCHF8 (membrane associated ring-CH-type finger 8)
- TRIM37 (tripartite motif containing 37)
- PRKN (parkin RBR E3 ubiquitin protein ligase)
- CBLL2 (Cbl proto-oncogene like 2)
- TRIP12 (thyroid hormone receptor interactor 12)
- RC3H2 (ring finger and CCCH-type domains 2)
- RNF186 (ring finger protein 186)
- UBR2 (ubiquitin protein ligase E3 component n-recognin 2)
- RNF128 (ring finger protein 128)
- UBR4 (ubiquitin protein ligase E3 component n-recognin 4)
- RAD18 (RAD18 E3 ubiquitin protein ligase)
- RNF152 (ring finger protein 152)
- RNF144A (ring finger protein 144A)
- ZNRF2 (zinc and ring finger 2)
- TRIM60 (tripartite motif containing 60)
- TRIM63 (tripartite motif containing 63)
- MIB2 (MIB E3 ubiquitin protein ligase 2)
- TRIM58 (tripartite motif containing 58)
- TRIM69 (tripartite motif containing 69)
- PHF7 (PHD finger protein 7)
- FANCL (FA complementation group L)
- RNF6 (ring finger protein 6)
- CBL (Cbl proto-oncogene)
- CCNB1IP1 (cyclin B1 interacting protein 1)
- RNF26 (ring finger protein 26)
- TRIM55 (tripartite motif containing 55)
- RNF5 (ring finger protein 5)
- SIAH3 (siah E3 ubiquitin protein ligase family member 3)
- SH3RF2 (SH3 domain containing ring finger 2)
- MIB1 (MIB E3 ubiquitin protein ligase 1)
- RFPL4A (ret finger protein like 4A)
- HECW2 (HECT, C2 and WW domain containing E3 ubiquitin protein ligase 2)
- A0A5F7ZA02
- TRIM40 (tripartite motif containing 40)
- RFFL (ring finger and FYVE like domain containing E3 ubiquitin protein ligase)
- TRIM71 (tripartite motif containing 71)
- TRIM38 (tripartite motif containing 38)
- TRIM32 (tripartite motif containing 32)
- TRAIP (TRAF interacting protein)
- PPIL2 (peptidylprolyl isomerase like 2)
- TRIM59 (tripartite motif containing 59)
- NEURL1 (neuralized E3 ubiquitin protein ligase 1)
- TRIM22 (tripartite motif containing 22)
- LOC106993426 (tripartite motif-containing protein 51)
- TRIM56 (tripartite motif containing 56)
- RNF115 (ring finger protein 115)
- SH3RF3 (SH3 domain containing ring finger 3)
- ZNRF4 (zinc and ring finger 4)
- TRIM50 (tripartite motif containing 50)
- SMURF1 (SMAD specific E3 ubiquitin protein ligase 1)
- TRIM35 (tripartite motif containing 35)
- ZNF598 (zinc finger protein 598, E3 ubiquitin ligase)
- SIAH2 (siah E3 ubiquitin protein ligase 2)
- BSPRY (B-box and SPRY domain containing)
- PJA2 (praja ring finger ubiquitin ligase 2)
- BFAR (bifunctional apoptosis regulator)
- TRIM77 (tripartite motif containing 77)
- TRIM10 (tripartite motif containing 10)
- TRIM5 (tripartite motif containing 5)
- SH3RF1 (SH3 domain containing ring finger 1)
- LOC703832 (ret finger protein-like 4A)
- TRIML2 (tripartite motif family like 2)
- HERC3 (HECT and RLD domain containing E3 ubiquitin protein ligase 3)
- RNFT1 (ring finger protein, transmembrane 1)
- TRIM39 (tripartite motif containing 39)
- RFPL1 (ret finger protein like 1)
- ARK2C (arkadia (RNF111) C-terminal like ring finger ubiquitin ligase 2C)
- AMFR (autocrine motility factor receptor)
- TRIML1 (tripartite motif family like 1)
- BARD1 (BRCA1 associated RING domain 1)
- PJA1 (praja ring finger ubiquitin ligase 1)
- RNF139 (ring finger protein 139)
- TRIM4 (tripartite motif containing 4)
- RLIM (ring finger protein, LIM domain interacting)
- STUB1 (STIP1 homology and U-box containing protein 1)
- SYVN1 (synoviolin 1)
- RAG1 (recombination activating 1)
- MGRN1 (mahogunin ring finger 1)
- UHRF1 (ubiquitin like with PHD and ring finger domains 1)
- TRIM28 (tripartite motif containing 28)
- HECTD2 (HECT domain E3 ubiquitin protein ligase 2)
- LOC721718
- MARCHF5 (membrane associated ring-CH-type finger 5)
- TRIM68 (tripartite motif containing 68)

Genes annotated directly: enables, IEA (116):
MUL1, HECTD3, BTN2A2, RNF122, LNX1, JADE2, ZSWIM2, TRIM23, LOC697527, HERC2, A0A1D5QFT2, CUL9, TRAF2, CNOT4, TRIM72, RAD51D, AREL1, MAEA, UBE2O, TRIM2, TRIM14, DZIP3, HERC1, MEX3C, FBXO40,
ZNFX1, MARCHF2, FSD2, MARCHF9, RAD54L2, PEX10, PIAS4, VPS18, ERMAP, SPRYD4, F6YCJ6, ARMC5, TTC3, NT5C2, MID1, TRAF3IP2, LTBP2, TRIM9, RNF213, TRAF4, UBE4A, RPP21, HDAC6, ZFP91, WDR24,
UBE4B, BTRC, CHFR, TMEM131L, NFX1, RNF212B, TRAF5, TRIM52, E4F1, TRIM47, BTN2A1, RFWD3, LIMK2, LOC723030, TRIM25, MARCHF4, RNF182, TRAF3, TRIM16, BTN3A3, MARCHF7, TRAF7, PEX2, FSD1L, UBE2D2,
TRIM34, PRPF19, UBE2D3, AGTPBP1, RNF168, LOC695887, MID2, MKRN3, HLTF, MARCHF10, DTX3, RNF112, MARCHF3, MARCHF11, RNF113A, CUL3, BTN1A1, UBR7, RNF123, CUL4A, UBOX5, RNF169, RNF8, NSMCE1, LRSAM1,
RMND5B, TRIM36, TRIM8, RNF146, RMND5A, BTNL8, CDC42, RNF135, UBE2D1, LOC106996466, RNF170, FBXO4, RNF185, FBXO30, UBR5, RNF130

Genes annotated directly: enables, IBA (35):
- F6Y253
- BIRC2 (baculoviral IAP repeat containing 2)
- NHLRC3 (NHL repeat containing 3)
- RNF44 (ring finger protein 44)
- LONRF1 (LON peptidase N-terminal domain and ring finger 1)
- LOC114669927 (X-linked retinitis pigmentosa GTPase regulator)
- RNF145 (ring finger protein 145)
- RNF208 (ring finger protein 208)
- C9H10orf90 (chromosome 9 C10orf90 homolog)
- LOC716637 (putative E3 ubiquitin-protein ligase RNF144A-A)
- F7EGV7
- RNF215 (ring finger protein 215)
- F7H1L5
- RNF175 (ring finger protein 175)
- BIRC3 (baculoviral IAP repeat containing 3)
- RPGR (retinitis pigmentosa GTPase regulator)
- LONRF3 (LON peptidase N-terminal domain and ring finger 3)
- NEURL4 (neuralized E3 ubiquitin protein ligase 4)
- TOPORSL (topoisomerase I binding, arginine and serine rich like)
- NEURL2 (neuralized E3 ubiquitin protein ligase 2)
- RNF227 (ring finger protein 227)
- HERC6 (HECT and RLD domain containing E3 ubiquitin protein ligase family member 6)
- RNF11 (ring finger protein 11)
- A0A5F7ZAM3
- RNF24 (ring finger protein 24)
- TRIM44 (tripartite motif containing 44)
- MDM4 (MDM4 regulator of p53)
- GID4 (GID complex subunit 4 homolog)
- SHARPIN (SHANK associated RH domain interactor)
- RNF223 (ring finger protein 223)
- ARK2N (arkadia (RNF111) N-terminal like PKA signaling regulator 2N)
- TRIM66 (tripartite motif containing 66)
- RNF121 (ring finger protein 121)
- RNF151 (ring finger protein 151)
- RNF150 (ring finger protein 150)

Genes annotated directly: contributes to, IBA (6):
- ANAPC10 (anaphase promoting complex subunit 10)
- FBXO6 (F-box protein 6)
- FBXO2 (F-box protein 2)
- NCCRP1 (NCCRP1, F-box associated domain containing)
- FBXO44 (F-box protein 44)
- FBXO17 (F-box protein 17)

Further genes annotated to more specific terms (3):
- PCGF5 (polycomb group ring finger 5)
- UBE2K (ubiquitin conjugating enzyme E2 K)
- PCGF3 (polycomb group ring finger 3)
